Organism: Homo sapiens
Source: miEAA, NPInter precursor

microRNAs (6):
hsa-mir-411 hsa-mir-30c-1 hsa-mir-6807 hsa-mir-107 hsa-mir-222 hsa-mir-448

microRNA set: CBFB
